Organism: Homo sapiens
Source: Enrichr library PFOCR Pathways 2023
Set type: genes read from a pathway figure of a published paper
Resource: https://pfocr.wikipathways.org/

Genes (28):
- RPS6 (ribosomal protein S6)
- ATF2 (activating transcription factor 2)
- MMP2 (matrix metallopeptidase 2)
- STAT3 (signal transducer and activator of transcription 3)
- DAAM1 (dishevelled associated activator of morphogenesis 1)
- PCNA (proliferating cell nuclear antigen)
- MMP13 (matrix metallopeptidase 13)
- WNT5B (Wnt family member 5B)
- RHOA (ras homolog family member A)
- CDK2 (cyclin dependent kinase 2)
- JUN (Jun proto-oncogene, AP-1 transcription factor subunit)
- ZEB1 (zinc finger E-box binding homeobox 1)
- CDK1 (cyclin dependent kinase 1)
- MTOR (mechanistic target of rapamycin kinase)
- ROR2 (ROR family WNT receptor 2)
- WNT5A (Wnt family member 5A)
- CCND2 (cyclin D2)
- PDK1 (pyruvate dehydrogenase kinase 1)
- WNT11 (Wnt family member 11)
- MMP9 (matrix metallopeptidase 9)
- SNAI2 (snail family transcriptional repressor 2)
- CDC42 (cell division cycle 42)
- SRC (SRC proto-oncogene, non-receptor tyrosine kinase)
- FOS (Fos proto-oncogene, AP-1 transcription factor subunit)
- VIM (vimentin)
- PPIA (peptidylprolyl isomerase A)
- FYN (FYN proto-oncogene, Src family tyrosine kinase)
- KIF26B (kinesin family member 26B)

Gene list: PMC7828172 F3
Study: PMC7828172
